cell differentiation
Canis lupus familiaris, Gene Ontology annotations

The cellular developmental process in which a relatively unspecialized cell, e.g. embryonic or regenerative cell, acquires specialized structural and/or functional features that characterize a specific cell. Differentiation includes the processes involved in commitment of a cell to a specific fate and its subsequent development to the mature state.

Identifier: GO:0030154
Parent terms: is a cellular developmental process
Child terms with annotated genes: vasculogenesis (24); osteoblast differentiation (39); inner cell mass cell differentiation (1); trophectodermal cell differentiation (4); chondrocyte differentiation (23); hematopoietic progenitor cell differentiation (23); leukocyte differentiation (155); oocyte differentiation (23); glial cell differentiation (66); ectodermal cell differentiation (1); neuroblast differentiation (2); cell differentiation in spinal cord (8); cell differentiation in hindbrain (8); hypothalamus cell differentiation (5); neurogenesis (695); myeloid cell differentiation (116); neuron differentiation (564); epithelial cell differentiation (249); cardiocyte differentiation (51); skeletal muscle cell differentiation (11); endodermal cell differentiation (26); tendon cell differentiation (1); muscle cell differentiation (133); cell fate commitment (99); fat cell differentiation (45); myoblast differentiation (14); mesodermal cell differentiation (7); cell development (1049); spermatid differentiation (124); mesenchymal cell differentiation (79); stem cell differentiation (78); pigment cell differentiation (18); transdifferentiation (2); lung cell differentiation (2); chondroblast differentiation (2); cell differentiation involved in embryonic placenta development (5); chorionic trophoblast cell differentiation (3); cell differentiation involved in kidney development (23); renal filtration cell differentiation (10); G1 to G0 transition involved in cell differentiation (1); foam cell differentiation (2); pericyte cell differentiation (7)
Aspect: biological process
Further genes annotated only to more specific terms: 1497
Evidence codes: IBA biological aspect of ancestor; IEA electronic annotation

Genes annotated directly (2):
- PPARD (peroxisome proliferator activated receptor delta): involved in, IEA; IBA
- NKX2-1 (NK2 homeobox 1): involved in, IEA; IBA

Genes annotated directly: involved in, IEA (109):
- MYH16 (myosin heavy chain 16)
- NKX2-5 (NK2 homeobox 5)
- SRRM4 (serine/arginine repetitive matrix 4)
- PRRC2C (proline rich coiled-coil 2C)
- JAG2 (jagged canonical Notch ligand 2)
- EHF (ETS homologous factor)
- ID4 (inhibitor of DNA binding 4, HLH protein)
- FSTL4 (follistatin like 4)
- NOTCH3 (notch receptor 3)
- DCHS2 (dachsous cadherin-related 2)
- NR1I2 (nuclear receptor subfamily 1 group I member 2)
- EYA4 (EYA transcriptional coactivator and phosphatase 4)
- RB1 (RB transcriptional corepressor 1)
- UGCG (UDP-glucose ceramide glucosyltransferase)
- SALL3 (spalt like transcription factor 3)
- SOX3 (SRY-box transcription factor 3)
- NRG1 (neuregulin 1)
- LAMB3 (laminin subunit beta 3)
- CAND1 (cullin associated and neddylation dissociated 1)
- A0A8I3N0Z8
- CDHR2 (cadherin related family member 2)
- ISL1 (ISL LIM homeobox 1)
- ID2 (inhibitor of DNA binding 2)
- HEMGN (hemogen)
- NHSL2 (NHS like 2)
- ETS1 (ETS proto-oncogene 1, transcription factor)
- SPIB (Spi-B transcription factor)
- MEF2C (myocyte enhancer factor 2C)
- PRRC2B (proline rich coiled-coil 2B)
- CD63 (CD63 molecule)
- ITGA8 (integrin subunit alpha 8)
- ID1 (inhibitor of DNA binding 1)
- SMAD3 (SMAD family member 3)
- IFRD1 (interferon related developmental regulator 1)
- ROS1 (ROS proto-oncogene 1, receptor tyrosine kinase)
- NHS (NHS actin remodeling regulator)
- BMPR2 (bone morphogenetic protein receptor type 2)
- SOX21 (SRY-box transcription factor 21)
- INSM2 (INSM transcriptional repressor 2)
- CD9 (CD9 molecule)
- NKX2-2 (NK2 homeobox 2)
- ACER1 (alkaline ceramidase 1)
- NR1H3 (nuclear receptor subfamily 1 group H member 3)
- SPATA20 (spermatogenesis associated 20)
- GATA3 (GATA binding protein 3)
- GATA2 (GATA binding protein 2)
- MYH9 (myosin heavy chain 9)
- OTUD5 (OTU deubiquitinase 5)
- PTK2 (protein tyrosine kinase 2)
- ETV2 (ETS variant transcription factor 2)
- F11R (F11 receptor)
- OSR1 (odd-skipped related transcription factor 1)
- JAK2 (Janus kinase 2)
- SOX14 (SRY-box transcription factor 14)
- AFDN (afadin, adherens junction formation factor)
- LIF (LIF interleukin 6 family cytokine)
- DLL1 (delta like canonical Notch ligand 1)
- SMAD9 (SMAD family member 9)
- THRB (thyroid hormone receptor beta)
- ID3 (inhibitor of DNA binding 3)
- ZFPM1 (zinc finger protein, FOG family member 1)
- STAT3 (signal transducer and activator of transcription 3)
- SOX12 (SRY-box transcription factor 12)
- HOPX (HOP homeobox)
- CCHCR1 (coiled-coil alpha-helical rod protein 1)
- IL31RA (interleukin 31 receptor A)
- NOTCH2 (notch receptor 2)
- UHRF2 (ubiquitin like with PHD and ring finger domains 2)
- PTPN6 (protein tyrosine phosphatase non-receptor type 6)
- POU2F3 (POU class 2 homeobox 3)
- RACGAP1 (Rac GTPase activating protein 1)
- PPDPF
- SOX18 (SRY-box transcription factor 18)
- COL6A1 (collagen type VI alpha 1 chain)
- EID1 (EP300 interacting inhibitor of differentiation 1)
- DLG5 (discs large MAGUK scaffold protein 5)
- HSPG2 (heparan sulfate proteoglycan 2)
- SMURF1 (SMAD specific E3 ubiquitin protein ligase 1)
- ELK3 (ETS transcription factor ELK3)
- SOX4 (SRY-box transcription factor 4)
- TDRD5 (tudor domain containing 5)
- NDRG2 (NDRG family member 2)
- FLI1 (Fli-1 proto-oncogene, ETS transcription factor)
- A0A8I3Q361
- STRAP (serine/threonine kinase receptor associated protein)
- CASP8 (caspase 8)
- SOX17 (SRY-box transcription factor 17)
- LEF1 (lymphoid enhancer binding factor 1)
- NOTCH1 (notch receptor 1)
- SMAD1 (SMAD family member 1)
- SOX15 (SRY-box transcription factor 15)
- ETV4 (ETS variant transcription factor 4)
- DLX3 (distal-less homeobox 3)
- ITGA3 (integrin subunit alpha 3)
- NHSL3 (NHS like 3)
- ETV7 (ETS variant transcription factor 7)
- CHRDL1 (chordin like 1)
- WNT7B (Wnt family member 7B)
- WNT7A (Wnt family member 7A)
- MEF2A (myocyte enhancer factor 2A)
- GAS6 (growth arrest specific 6)
- ITGB8 (integrin subunit beta 8)
- PPDPFL (pancreatic progenitor cell differentiation and proliferation factor like)
- PRRC2A (proline rich coiled-coil 2A)
- ADGRB3 (adhesion G protein-coupled receptor B3)
- TYK2 (tyrosine kinase 2)
- SOX11 (SRY-box transcription factor 11)
- IL6 (interleukin 6)
- TGFBR2 (transforming growth factor beta receptor 2)

Genes annotated directly: involved in, IBA; IEA (99):
A0A8I3PXD3, A0A8I3S5F4, CAV1, CAV2, CAV3, CDX1, CDX2, CDX4, CHRDL2, DLX1, DLX2, DLX4, DLX5, DLX6, ELF1, ELF2, ELF3, ELF4, ELF5, ELK1, ELK4, ERF, ERFL, ERG, ETS2,
ETV1, ETV3, ETV3L, ETV5, ETV6, EYA1, EYA2, EYA3, FEV, FOXA1, FOXA2, FOXA3, FOXB1, FOXB2, FOXC1, FOXC2, FOXD1, FOXD2, FOXD3, FOXE1, FOXE3, FOXI1, FOXI2, FOXI3, FOXL1,
FOXL3, FOXS1, FST, FSTL1, FSTL5, GABPA, GSK3A, GSK3B, HHEX, JAK1, JAK3, LOC607038, MEF2B, MEF2D, MXRA8, NHSL1, NKX1-1, NKX1-2, NKX2-3, NKX2-4, NKX2-6, NKX2-8, NKX3-1, NKX3-2, NKX6-1,
NKX6-2, NKX6-3, NR1D1, NR1D2, NR1H2, NR1H4, NR1I3, PPARA, PPARG, RBL1, RBL2, SMAD2, SMAD4, SMAD5, SMAD6, SMAD7, SOX7, SPDEF, SPI1, SPIC, SRY, THRA, VDR, ZFPM2

Genes annotated directly: involved in, IBA (27):
A0A8I3P1G5, A0A8I3P2U0, ACVR1, BARHL1, BLK, BMPR1A, BSX, FGR, FRK, FSTL3, HCK, HNF4A, HNF4G, ILK, LOC119865729, NANOG, NR2C1, NR2C2, NR2E1, NR2F6, RARA, RXRB, SRMS, TGFB1, TMEFF2,
VENTX, YES1
